Phenotype: embryonic lethality between implantation and placentation
Species: Mus musculus
Database: Mouse Genome Informatics, Mammalian Phenotype annotations of single-gene genotypes
Description: death anytime between the point of implantation and the initiation of placentation (Mus: E4.5 to less than E9)
Identifier: MP:0009850
Parent terms: is a embryonic lethality prior to organogenesis
Child terms with annotated genes: embryonic lethality between implantation and somite formation (354); embryonic lethality between somite formation and embryo turning (115); embryonic lethality between implantation and placentation, complete penetrance (533); embryonic lethality between implantation and placentation, incomplete penetrance (60)
Further genes annotated only to more specific terms: 588

Genes whose perturbation gives this phenotype (7):
- Ddx6 (DEAD-box helicase 6): Ddx6<em1.2Ysa>/Ddx6<em1.2Ysa> PMID:36197846
- Donson (downstream neighbor of SON): Donson<tm1a(EUCOMM)Wtsi>/Donson<tm1a(EUCOMM)Wtsi> PMID:28630177
- Copb2 (COPI coat complex subunit beta 2): Copb2<em1Rstot>/Copb2<em1Rstot> PMID:29036432
- Apc (APC, WNT signaling pathway regulator): Apc<Min>/Apc<Min> PMID:7496034
- Gemin4 (gem nuclear organelle associated protein 4): Gemin4<Gt(OST99065)Lex>/Gemin4<Gt(OST99065)Lex> PMID:29371219
- Mis18a (MIS18 kinetochore protein A): Mis18a<tm1.2Kiik>/Mis18a<tm1.2Kiik> PMID:22516971
- Eomes (eomesodermin): Eomes<tm1.1(cre/ERT2)Sjar>/Eomes<tm1.1(cre/ERT2)Sjar> PMID:23897762
